Gene list: TG(14:0/22:5(4Z,7Z,10Z,13Z,16Z)/24:1(15Z))
Species: Homo sapiens
Database: Harmonizome dataset HMDB Metabolites of Enzymes
Link: http://www.hmdb.ca/metabolites/HMDB42735
Set type: metabolite
Association: protein-metabolite associations by manual literature curation
Measurement: association by literature curation

Genes (34):
APOA1, APOA4, APOA5, APOB, APOC3, APOE, CD36, CEL, CES1, CETP, CPT1A, CPT1B, CPT2, DGAT1, DGAT2, LIPA, LIPC, LIPE, LIPF, LIPG, LPL, MGLL, MOGAT1, MOGAT2, MOGAT3,
MTTP, P4HB, PLB1, PNLIP, PNLIPRP1, PNLIPRP2, PNPLA3, PNPLA4, SLC27A1
